Organism: Homo sapiens
Source: Enrichr library DisGeNET
Set type: genes associated with a disease
Resource: https://www.disgenet.org

Genes (26):
SFTPA2, CCL18, IL4R, SELE, SFTPA1, TERC, SERPINE1, PI15, IL13RA2, IL13, CCL7, FAM13A, CXCR4, PPARG, MUC5B, USF2, CXCL12, IL4, IFNG, SFTPC, CCN2, RTKN2, CD34, TGFB1, TLR9,
PTPRC

Gene list: Idiopathic Interstitial Pneumonias
